# limb epidermis development (GO:0060887)

Organism: Homo sapiens
Source: miEAA, GO Annotations indirect mature

microRNAs (1):
hsa-miR-335-5p
